Protein phosphatase methylesterase 1 (PME-1)
Therapeutic Target Database, patented-recorded target

Gene: PPME1
Synonyms: PRO0750; PP2593; PME1
Class: Carboxylic ester hydrolase
EC number: EC 3.1.1.89
Function: Demethylates PPP2CB (in vitro) and PPP2CA. Binding to PPP2CA displaces the manganese ion and inactivates the enzyme. Demethylates proteins that have been reversibly carboxymethylated.

Drugs by highest clinical status
Investigative: ABL127 (inhibitor)
